LPS141
Homo sapiens, Enrichr library DepMap CRISPR GeneDependency CellLines 2023

Set type: genes whose CRISPR knockout reduces the fitness of a cancer cell line
Resource: https://depmap.org/

Genes (254):
ABHD11, ACTR5, ADNP, ADRM1, AKIRIN1, ANAPC13, ANKRD49, AP1G2, ARL6IP6, ASNS, AUP1, BAG6, BAP1, BHLHA15, BRAP, BRAT1, BRCA1, C18ORF21, C1orf122, C1QTNF4, CAB39, CACYBP, CAPRIN1, CASC3, CBFB,
CBLL1, CCDC12, CCDC9, CCL26, CCNB1IP1, CD2BP2, CDCA3, CDS2, CFDP1, CHCHD5, CHKA, CHRM4, CHST8, CKS2, CNIH1, COASY, CSDE1, CTDNEP1, CWC25, CYP27B1, DAZAP1, DCP2, DDIT3, DDX19A, DERL1,
DERL2, DIP2B, DPM2, DPPA5, EDC4, EEFSEC, EHMT2, EIF3L, EIF4ENIF1, EPC1, FAHD2A, FANCE, FANCI, FANCM, FBLIM1, FCHO2, FERMT2, FOSL1, FRG2C, GATAD2A, GET1, GLRX3, GMNN, GNL1, GOLGA8N,
GPAT2, GPATCH1, H1-2, H2AC7, H2AC8, H2BC26, H2BC3, H3-4, H3C1, H3C11, H3C4, H4C1, HAP1, HEATR3, HEXIM1, HSD3B1, HSP90AA1, HUS1, IGLON5, ILK, INHBE, INO80C, INTS10, INTS13, INTS14,
INTS15, ISG15, ITGAV, ITGB5, ITM2B, JUN, KATNB1, KCTD10, KDSR, KHDC4, KIF18B, KRABD5, KRAS, KRT33A, KRTAP17-1, KRTAP5-3, LEMD3, LGALS9B, LMNB1, LSM12, LSM14A, LST1, MAEA, MAPRE1, MARCHF9,
MDM2, METTL15, MIB1, MORC2, MPHOSPH8, MSL1, MZT2A, NAA30, NAA35, NASP, NCOA4, NFATC2IP, NFE2L3, NIPBL, NISCH, NOTCH2, NRAS, NSUN5, NUP35, NUP58, NXT1, OLFML3, OR4A5, OR4C46, OR4N2,
PALB2, PDCD5, PDCL, PEX1, PKN2, PNISR, PNKP, PNRC2, POM121, POTEH, PPP1R15A, PPP2R2A, PSMG1, PSTK, PTGES3, RAB18, RAB1A, RBM18, RBSN, RCE1, RELA, REV1, RNF212B, SAR1A, SCAND1,
SCYL1, SEC23A, SELENOH, SETDB1, SHLD2, SLC19A2, SLC25A38, SLC33A1, SLC6A8, SMARCC1, SMS, SOWAHC, SPAG5, SPICE1, SPTSSA, SRRM2, SSBP3, STX4, STXBP3, SURF4, TACC3, TADA2A, TAF1D, TAF5L, TBX3,
TDG, TEDC2, TEKT4, THOC6, THRAP3, TLN1, TM2D1, TM2D2, TMEM127, TMEM276, TMX2, TNNT2, TOMM40L, TOR2A, TRAPPC13, TRAPPC2L, TRIM43, TXNRD1, UBA5, UBAP2L, UBE2G2, UBE2J2, UBR3, UBR5, UFL1,
UFM1, USE1, USP1, USP18, VCF2, VCL, VKORC1L1, VPS16, VTI1B, WDR62, WDR73, XPR1, YJEFN3, YPEL1, YPEL3, YTHDF2, ZBTB39, ZC3H13, ZEB2, ZFP36L1, ZFR, ZMYND8, ZNF217, ZNF236, ZNF593,
ZNF658, ZNFX1, ZRANB2, ZZZ3
